# BMS-986020

Organism: Homo sapiens
Source: Probes & Drugs

Targets (10):
- ABCC3 (ATP binding cassette subfamily C member 3): biochemical pActivity 4.68
- ABCC4 (ATP binding cassette subfamily C member 4 (PEL blood group)): biochemical pActivity 5.2
- SLCO1B1 (solute carrier organic anion transporter family member 1B1): biochemical pActivity 6.77; cellular pActivity 6.8
- LPAR1 (lysophosphatidic acid receptor 1): antagonist; cellular pActivity 8.17; drug target
- CYP2C9 (cytochrome P450 family 2 subfamily C member 9): biochemical pActivity 5.26
- ABCC2 (ATP binding cassette subfamily C member 2): biochemical pActivity 4.3
- ABCB11 (ATP binding cassette subfamily B member 11): biochemical pActivity 5.32; cellular pActivity 5.7
- CYP2C8 (cytochrome P450 family 2 subfamily C member 8): biochemical pActivity 5.46
- SLCO1B3 (solute carrier organic anion transporter family member 1B3): biochemical pActivity 6.24; cellular pActivity 6.2
- ABCB4 (ATP binding cassette subfamily B member 4): biochemical pActivity 5.12; cellular pActivity 5.1
